microRNA set: neuronal-glial interaction involved in cerebral cortex radial glia guided migration (GO:0021812)
Species: Homo sapiens
Database: miEAA, GO Annotations indirect mature

microRNAs (6):
hsa-miR-125a-5p, hsa-miR-16-5p, hsa-miR-193b-3p, hsa-miR-335-5p, hsa-miR-500a-3p, hsa-miR-760
